GO term: neurotransmitter receptor complex
Species: Rattus norvegicus
Database: Gene Ontology annotations
Description: Any protein complex that is capable of functioning as a neurotransmitter receptor.
Identifier: GO:0098878
Parent terms: is a plasma membrane signaling receptor complex
Child terms with annotated genes: ionotropic glutamate receptor complex (44); serotonin-activated cation-selective channel complex (2)
Aspect: cellular component
Evidence codes: IEA electronic annotation; ISO sequence orthology

Genes annotated directly (3):
- Grin1 (glutamate ionotropic receptor NMDA type subunit 1): part of, ISO
- Grin3a (glutamate ionotropic receptor NMDA type subunit 3A): part of, IEA; ISO
- Grin3b (glutamate ionotropic receptor NMDA type subunit 3B): part of, ISO

Further genes annotated to more specific terms (43):
- Grid2 (glutamate ionotropic receptor delta type subunit 2)
- Cpt1c (carnitine palmitoyltransferase 1c)
- Olfm3 (olfactomedin 3)
- Grik4 (glutamate ionotropic receptor kainate type subunit 4)
- Olfm2 (olfactomedin 2)
- Porcn (porcupine O-acyltransferase)
- Vwc2 (von Willebrand factor C domain containing 2)
- Cnih2 (cornichon family AMPA receptor auxiliary protein 2)
- Abhd12 (abhydrolase domain containing 12, lysophospholipase)
- Dlg4 (discs large MAGUK scaffold protein 4)
- Cacng8 (calcium voltage-gated channel auxiliary subunit gamma 8)
- Grin2a (glutamate ionotropic receptor NMDA type subunit 2A)
- Gria3 (glutamate ionotropic receptor AMPA type subunit 3)
- Shisa9 (shisa family member 9)
- Htr3b (5-hydroxytryptamine receptor 3B)
- Nrn1 (neuritin 1)
- Cacng3 (calcium voltage-gated channel auxiliary subunit gamma 3)
- Vwc2l (von Willebrand factor C domain containing 2 like)
- Sacm1l (SAC1 like phosphatidylinositide phosphatase)
- Ptk2b (protein tyrosine kinase 2 beta)
- Cacng4 (calcium voltage-gated channel auxiliary subunit gamma 4)
- Grik2 (glutamate ionotropic receptor kainate type subunit 2)
- Gria2 (glutamate ionotropic receptor AMPA type subunit 2)
- Grid1 (glutamate ionotropic receptor delta type subunit 1)
- Htr3a (5-hydroxytryptamine receptor 3A)
- Gria1 (glutamate ionotropic receptor AMPA type subunit 1)
- Grin2b (glutamate ionotropic receptor NMDA type subunit 2B)
- Grik3 (glutamate ionotropic receptor kainate type subunit 3)
- Grin2d (glutamate ionotropic receptor NMDA type subunit 2D)
- Grik1 (glutamate ionotropic receptor kainate type subunit 1)
- Lrrtm4 (leucine rich repeat transmembrane neuronal 4)
- Grin2c (glutamate ionotropic receptor NMDA type subunit 2C)
- Gria4 (glutamate ionotropic receptor AMPA type subunit 4)
- Cnih3 (cornichon family AMPA receptor auxiliary protein 3)
- Grik5 (glutamate ionotropic receptor kainate type subunit 5)
- Abhd6 (abhydrolase domain containing 6, acylglycerol lipase)
- Cacng7 (calcium voltage-gated channel auxiliary subunit gamma 7)
- Eps8 (EGFR pathway substrate 8, signaling adaptor)
- Olfm1 (olfactomedin 1)
- Shisa6 (shisa family member 6)
- Cacng2 (calcium voltage-gated channel auxiliary subunit gamma 2)
- Dlg3 (discs large MAGUK scaffold protein 3)
- Cacng5 (calcium voltage-gated channel auxiliary subunit gamma 5)
